microRNA set: chr10 62014702 62015095
Species: Rattus norvegicus
Database: miEAA, miRBase Cluster precursor

microRNAs (2):
rno-mir-132, rno-mir-212
